Gene list: LINAGLIPTIN
Species: Homo sapiens
Database: Harmonizome dataset DGIdb Drug Targets 2026
Link: https://dgidb.org/results?searchType=drug&searchTerms=LINAGLIPTIN
Set type: drug
Association: protein-drug associations by data aggregation and curation
Measurement: association by data aggregation

Genes (8):
POU2F2, WFS1, TCF7L2, DPP4, PRKD1, KCNJ11, IL6, GLP1R
